GOBP_MITOCHONDRIAL_ELECTRON_TRANSPORT_NADH_TO_UBIQUINONE
Homo sapiens, MSigDB 2026.2.Hs, GO biological process

mitochondrial electron transport, NADH to ubiquinone

Exact source: GO:0006120

Members (50):
NDUFA5, NDUFA8, ISCU, NDUFC1, MIR210, NDUFB1, NDUFB8, NDUFA9, NDUFV3, COXFA4L2, NDUFA11, NDUFC2-KCTD14, NDUFB10, NDUFC2, NDUFS4, NDUFB3, COXFA4, PINK1, NDUFS8, NDUFV2, NDUFS1, MT-ND4, NDUFS6, NDUFB5, NDUFB7,
NDUFA6, NDUFA3, PARK7, NDUFA1, MT-ND1, NDUFAF1, NDUFA10, NDUFA7, NDUFS2, SNCA, MT-ND2, NDUFA2, NDUFB9, NDUFS7, NDUFB6, MT-ND3, NDUFV1, MT-ND4L, NDUFB2, MT-ND6, NDUFB4, NDUFS3, MT-ND5, NDUFAB1, NDUFS5
